Gene set: down LS 3min LPS vs ctrl RAW264.7 macrophage (Mouse) [20222745]
Species: Mus musculus
Database: Enrichr library SILAC Phosphoproteomics
Study: PMID:20222745
Set type: proteins whose phosphorylation changes after a perturbation
Resource: http://amp.pharm.mssm.edu/lib/keacommandline.jsp

Genes (122):
Aagab, Abl2, Acaca, Afdn, Agps, Ahnak2, Arid1a, Azi2, Brd2, Bysl, Ccnk, Cdk11b, Chd1, Chd3, Chd4, Chlsn, Ctr9, Cttnbp2nl, Cul3, Ddx21, Ddx54, Dkc1, Dnajc2, Dnajc5, Dnmt1,
Eef1d, Eif3g, Eif4g1, Eif5b, G3bp1, Gatad2b, Gnl3, Golm1, Gpatch4, Hdgf, Hnrnpc, Htatsf1, Huwe1, Igf2r, Jun, Kbtbd11, KIAA0226, KIAA1522, Lmna, Lmnb1, Lrrfip1, Macir, Map3k20, Map4, Marcksl1,
Pcm1, Mcm2, Mdc1, Mtbp, Mtdh, Naf1, Nipbl, Nmt1, Nol7, Npm1, Nrbf2, Nrbp1, Nucleolin, Lnpk, Pak4, Pag1, Plekho2, Ppil4, Prkag2, Prrc2a, Prrc2c, Ptma, Ptpn18, Rabep1, Ralbp1,
Reps1, Ripk2, RP23-198E14.7, Rpl12, Rpl30, Rplp2, Rps6, Rrp1, Rtn4, Safb2, Sec31a, Set, Sgpp1, Sik3, Slk, Sltm, Slx9, Smarcc2, Snap23, Spout1, Srrm1, Srrm2, Srsf1, Srsf11, Srsf2,
Ssrp1, Stk3, Stmn1, Strn3, Sumo1, Tcof1, Tex264, Thrap3, Tmem87a, Tmem87b, Tmx1, Lcp1, Tpr, Trim28, Trp53bp1, U2af2, Washc2, Ybx1, Ybx3, Zfc3h1, Zranb2, Zw10
